GO term: regulation of phosphate transport
Species: Rattus norvegicus
Database: Gene Ontology annotations
Description: Any process that modulates the frequency, rate or extent of phosphate transport. Phosphate transport is the directed movement of phosphate into, out of or within a cell, or between cells, by means of some agent such as a transporter or pore.
Identifier: GO:0010966
Parent terms: is a regulation of transport
Regulates: regulates phosphate ion transport
Child terms with annotated genes: regulation of sodium-dependent phosphate transport (5); regulation of phosphate transmembrane transport (2)
Aspect: biological process
Evidence codes: IEA electronic annotation; ISO sequence orthology

Genes annotated directly (4):
- Fgf23 (fibroblast growth factor 23): involved in, IEA; ISO
- Fgfr1 (Fibroblast growth factor receptor 1): acts upstream of or within, ISO
- Fgfr4 (fibroblast growth factor receptor 4): acts upstream of or within, ISO
- Ros1 (ROS proto-oncogene 1 , receptor tyrosine kinase): acts upstream of or within, ISO

Further genes annotated to more specific terms (6):
- Slc34a1 (solute carrier family 34 member 1)
- Sfrp4 (secreted frizzled-related protein 4)
- Atf4 (activating transcription factor 4)
- Cebpb (CCAAT/enhancer binding protein beta)
- Cldn3 (claudin 3)
- Cry2 (cryptochrome circadian regulator 2)
